Endopeptidase S1P (MBTPS1)
Therapeutic Target Database, literature-reported target

Gene: MBTPS1
Synonyms: Subtilisin/kexin-isozyme-1; Subtilisin/kexin-isozyme 1; Site-1 protease; SKI1; SKI-1; S1P; Membrane-bound transcription factor site-1 protease; KIAA0091
Class: Peptidase
EC number: EC 3.4.21.112
Function: Other known substrates are BDNF, GNPTAB and ATF6. Cleaves after hydrophobic or small residues, provided that Arg or Lys is in position P4. Cleaves known substrates after Arg-Ser-Val-Leu (SERBP-2), Arg-His-Leu-Leu (ATF6), Arg-Gly-Leu-Thr (BDNF) and its own propeptide after Arg-Arg-Leu-Leu. Mediates the protein cleavage of GNPTAB into subunit alpha and beta, thereby participating in biogenesis of lysosomes. Serine protease that catalyzes the first step in the proteolytic activation of the sterol regulatory element-binding proteins (SREBPs).

Drugs by highest clinical status
Investigative: PF-429242 (inhibitor)
